Set: phospholipases
Species: Homo sapiens
Database: Harmonizome dataset GeneRIF Biological Term Annotations
Set type: biological term
Association: gene-biological term associations from literature-supported statements describing functions of genes
Measurement: association by literature curation

Genes (9):
F10, GM2A, PLD2, PLA2G4A, PLA2G10, PLCD1, PLD1, PLCB2, PLA2G2A
